GO term: oxidoreductase activity, acting on paired donors, with incorporation or reduction of molecular oxygen
Species: Rattus norvegicus
Database: Gene Ontology annotations
Description: Catalysis of an oxidation-reduction (redox) reaction in which hydrogen or electrons are transferred from each of two donors, and molecular oxygen is reduced or incorporated into a donor.
Identifier: GO:0016705
Parent terms: is a oxidoreductase activity
Child terms with annotated genes: cholesterol 25-hydroxylase activity (1); prostaglandin-endoperoxide synthase activity (3); steroid 7-alpha-hydroxylase activity (4); arachidonate monooxygenase activity (38); retinoic acid 4-hydroxylase activity (7); 25-hydroxycholecalciferol-24-hydroxylase activity (1); 2-oxoglutarate-dependent dioxygenase activity (67); oxidoreductase activity, acting on paired donors, with incorporation or reduction of molecular oxygen, NAD(P)H as one donor, and incorporation of two atoms of oxygen into one donor (2); oxidoreductase activity, acting on paired donors, with incorporation or reduction of molecular oxygen, NAD(P)H as one donor, and incorporation of one atom of oxygen (36); oxidoreductase activity, acting on paired donors, with incorporation or reduction of molecular oxygen, reduced flavin or flavoprotein as one donor, and incorporation of one atom of oxygen (86); oxidoreductase activity, acting on paired donors, with incorporation or reduction of molecular oxygen, reduced iron-sulfur protein as one donor, and incorporation of one atom of oxygen (14); oxidoreductase activity, acting on paired donors, with incorporation or reduction of molecular oxygen, reduced pteridine as one donor, and incorporation of one atom of oxygen (7); oxidoreductase activity, acting on paired donors, with incorporation or reduction of molecular oxygen, reduced ascorbate as one donor, and incorporation of one atom of oxygen (4); oxidoreductase activity, acting on paired donors, with incorporation or reduction of molecular oxygen, another compound as one donor, and incorporation of one atom of oxygen (8); oxidoreductase activity, acting on paired donors, with oxidation of a pair of donors resulting in the reduction of molecular oxygen to two molecules of water (15); deoxyhypusine monooxygenase activity (1); omega-6 fatty acid desaturase activity (2); linoleic acid epoxygenase activity (4); FAD-dependent H3K4me/H3K4me3 demethylase activity (2); halogenase activity (1)
Aspect: molecular function
Evidence codes: IEA electronic annotation; ISO sequence orthology

Genes annotated directly (2):
- Ptgs1 (prostaglandin-endoperoxide synthase 1): enables, ISO
- Ptgs2 (prostaglandin-endoperoxide synthase 2): enables, ISO

Genes annotated directly: enables, IEA (121):
Cyp3a62, Ch25h, Cyp2ac1, Cyp51, Cyp11b2, LOC134483996, Faxdc2, Cyp2u1, Cyp4x1, P3h2, Cyp2d5, Cyp4a3, Cyp7b1, Cyp3a23-3a1, Cyp2b15, Cyp2d1, LOC134484015, AABR07054614.1, Cyp2c13, Cyp26b1, Cyp2c6v1l1, Cyp2d2, Cyp46a1, Cyp4f40, Cyp2c12,
Cyp39a1, P3h3, Cyp2w1, Cyp24a1, Ogfod3, Cyp2d3, Coq6, Cyp4f4, Cyp1b1, LOC103691092, LOC100911718, LOC134485234, LOC100912642, Cyp2j4, P4htm, Cyp4a8, Cyp2j10, Cyp2a3, Cyp4f18, Sc5d, Cyp2c24, Egln3, Plod2, Cyp2c23, Cyp4b1,
Cyp2b14, Cyp2ab1, Ogfod1, Cyp2a2, Cyp11b1, Cyp2c22, P4ha1, AABR07004560.1, Cyp11b3, Cyp2a1, Cyp3a9, P4ha2, Cyp2b3, Cyp2t1, Cyp2c55, Agmo, LOC120098584, Cyp2c66, Cyp4a2, Cyp26a1, Egln1, Msmo1, Cyp4a2l1, Cyp2c6, Cyp2r1,
Cyp20a1, Cyp19a1, Cyp11b2l1, Cyp26c1, Cyp1a2, Cyp7a1, Cyp4v3, Cyp27a1, Cyp27b1, Cyp3a73, Cyp2e1, Cyp2s1, Cyp4f17, Cyp1a1, Cyp2g1, Cyp4f1, Cyp2c11, Cyp2f4, P3h1, Ogfod2, Cyp2b12, Cyp3a2, Ptgis, Cyp4f5, Cyp4f39,
Cyp17a1, Plod1, Cyp8b1, Cyp2c7, Cyp2j16, Cyp3a18, Tbxas1, Cyp2b1, Cyp4a1, Cyp11a1, Cyp2b2, Cyp2c7l1, P4ha3, Plod3, Egln2, Cyp21a1, Cyp2d4, Cyp4f6, Cyp2j3, Cyp4f37, Cyp2b21

Further genes annotated to more specific terms (118):
- Alkbh2 (alkB homolog 2, alpha-ketoglutarate-dependent dioxygenase)
- Uty (ubiquitously transcribed tetratricopeptide repeat containing, Y-linked)
- Kdm5a (lysine demethylase 5A)
- Akr1c12l1 (aldo-keto reductase family 1, member C12-like 1)
- Tmlhe (trimethyllysine hydroxylase, epsilon)
- Phyh (phytanoyl-CoA 2-hydroxylase)
- Moxd1 (monooxygenase, DBH-like 1)
- Nos1 (nitric oxide synthase 1)
- Fmo5 (flavin containing dimethylaniline monoxygenase 5)
- Degs2 (delta(4)-desaturase, sphingolipid 2)
- Kdm7a (lysine demethylase 7A)
- Degs1 (delta(4)-desaturase, sphingolipid 1)
- Kdm5d (lysine demethylase 5D)
- Kdm4c (lysine demethylase 4C)
- Kdm3b (lysine demethylase 3B)
- Hspbap1 (HSPB1 associated protein 1)
- Scd3 (stearoyl-coenzyme A desaturase 3)
- Kmo (kynurenine 3-monooxygenase)
- Gpr162 (G protein-coupled receptor 162)
- Jmjd4 (jumonji domain containing 4)
- Alkbh4 (alkB homolog 4, lysine demethylase)
- Por (cytochrome p450 oxidoreductase)
- Dohh (deoxyhypusine hydroxylase)
- Scd2 (stearoyl-Coenzyme A desaturase 2)
- Phyhd1 (phytanoyl-CoA dioxygenase domain containing 1)
- Tph1 (tryptophan hydroxylase 1)
- Akr1c19 (aldo-keto reductase family 1, member C19)
- Scd (stearoyl-CoA desaturase)
- Riox1 (ribosomal oxygenase 1)
- Fmo6 (flavin containing monooxygenase 6)
- Fmol (flavin containing dimethylaniline monoxygenase like)
- Kdm1a (lysine demethylase 1A)
- Scd4 (stearoyl-coenzyme A desaturase 4)
- Pcbd1 (pterin-4 alpha-carbinolamine dehydratase 1)
- Hif1an (hypoxia inducible factor 1 subunit alpha inhibitor)
- Hmox2 (heme oxygenase 2)
- Alkbh1 (alkB homolog 1, histone H2A dioxygenase)
- Kdm3a (lysine demethylase 3A)
- Kdm6a (lysine demethylase 6A)
- Pah (phenylalanine hydroxylase)
- Mical3 (microtubule associated monooxygenase, calponin and LIM domain containing 3)
- Akr1c12 (aldo-keto reductase family 1, member C12)
- Sqle (squalene epoxidase)
- Kdm4d (lysine demethylase 4D)
- Mettl3 (methyltransferase 3, N6-adenosine-methyltransferase complex catalytic subunit)
- Pcbd2 (pterin-4 alpha-carbinolamine dehydratase 2)
- Nos3 (nitric oxide synthase 3)
- Mical1 (microtubule associated monooxygenase, calponin and LIM domain containing 1)
- Alkbh6 (Alkbh6 nucleotide demethylase)
- Akr1c1 (aldo-keto reductase family 1, member C1)
- Ahr (aryl hydrocarbon receptor)
- Fdx1 (ferredoxin 1)
- Kdm4a (lysine demethylase 4A)
- Alkbh7 (Alkbh7 RNA demethylase)
- Moxd2 (monooxygenase, DBH-like 2)
- Tpo (thyroid peroxidase)
- Kdm4b (lysine demethylase 4B)
- Alkbh3 (alkB homolog 3, alpha-ketoglutarate-dependent dioxygenase)
- Kdm8 (lysine demethylase 8)
- Fads3 (fatty acid desaturase 3)
- Fads2b (fatty acid desaturase 2B)
- P4hb (prolyl 4-hydroxylase subunit beta)
- Phf2 (PHD finger protein 2)
- Degs1l1 (delta(4)-desaturase, sphingolipid 1 like 1)
- Dbh (dopamine beta-hydroxylase)
- Akr1c2 (aldo-keto reductase family 1, member C2)
- Coq7 (coenzyme Q7, hydroxylase)
- Fmo3 (flavin containing dimethylaniline monoxygenase 3)
- Akr1c13 (aldo-keto reductase family 1, member C13)
- Degs1l2 (delta(4)-desaturase, sphingolipid 1 like 2)
- Fto (FTO, alpha-ketoglutarate dependent dioxygenase)
- Kdm6b (lysine demethylase 6B)
- Phf8 (PHD finger protein 8)
- Kdm5c (lysine demethylase 5C)
- Cmah (cytidine monophospho-N-acetylneuraminic acid hydroxylase)
- Alkbh5 (alkB homolog 5, RNA demethylase)
- Hmox1 (heme oxygenase 1)
- Fa2h (fatty acid 2-hydroxylase)
- Tet2 (tet methylcytosine dioxygenase 2)
- Fmo9 (flavin containing monooxygenase 9)
- Kdm5b (lysine demethylase 5B)
- Pam (peptidylglycine alpha-amidating monooxygenase)
- Fmo2 (flavin containing dimethylaniline monoxygenase 2)
- Rad23a (RAD23 nucleotide excision repair protein A)
- Mical2 (microtubule associated monooxygenase, calponin and LIM domain containing 2)
- Akr1c8 (aldo-keto reductase family 1 member C8)
- Rad23b (RAD23 nucleotide excision repair protein B)
- Kdm2b (lysine demethylase 2B)
- Tyr (tyrosinase)
- Kdm1b (lysine demethylase 1B)
- Fads2 (fatty acid desaturase 2)
- Th (tyrosine hydroxylase)
- Tyw5 (tRNA-yW synthesizing protein 5)
- Cygb (cytoglobin)
- Jmjd7 (jumonji domain containing 7)
- Tet3 (tet methylcytosine dioxygenase 3)
- Tph2 (tryptophan hydroxylase 2)
- Asph (aspartate-beta-hydroxylase)
- Akr1c3 (aldo-keto reductase family 1, member C3)
- Fmo13 (flavin-containing monooxygenase 13)
- Bbox1 (gamma-butyrobetaine hydroxylase 1)
- Akr1c14 (aldo-keto reductase family 1, member C14)
- Peds1 (plasmanylethanolamine desaturase 1)
- Fads6 (fatty acid desaturase 6)
- Akr1d1 (aldo-keto reductase family 1, member D1)
- Alkbh8 (alkB homolog 8, tRNA methyltransferase)
- Fmo4 (flavin containing dimethylaniline monoxygenase 4)
- Tyrp1 (tyrosinase-related protein 1)
- Riox2 (ribosomal oxygenase 2)
- Rsbn1 (round spermatid basic protein 1)
- Fads1 (fatty acid desaturase 1)
- Cthrc1 (collagen triple helix repeat containing 1)
- Jmjd6 (jumonji domain containing 6, arginine demethylase and lysine hydroxylase)
- Tet1 (tet methylcytosine dioxygenase 1)
- Kdm2a (lysine demethylase 2A)
- Nos2 (nitric oxide synthase 2)
- Fmo1 (flavin containing dimethylaniline monoxygenase 1)
- Hr (HR, lysine demethylase and nuclear receptor corepressor)
